positive regulation of p38MAPK cascade
Candidozyma auris, Gene Ontology annotations

Any process that activates or increases the frequency, rate or extent of p38MAPK cascade.

Identifier: GO:1900745
Synonyms: activation of p38 cascade; activation of p38 MAPK cascade; positive regulation of p38 cascade; positive regulation of p38 MAPK cascade; up regulation of p38 cascade; up regulation of p38 MAPK cascade
Parent terms: is a positive regulation of MAPK cascade; is a regulation of p38MAPK cascade
Regulates: positively regulates p38MAPK cascade
Aspect: biological process
Evidence codes: IEA electronic annotation

Genes annotated directly (2):
- B9J08_005450: acts upstream of or within, IEA
- B9J08_001227: acts upstream of or within, IEA
